Organism: Homo sapiens
Source: DisGeNET, curated associations
Class: Disease or Syndrome

Associated genes (9):
- TNFRSF11A (TNF receptor superfamily member 11a): score 0.60; CTD, GENOMICS_ENGLAND; 3 papers
- SQSTM1 (sequestosome 1): score 0.60; CTD; 0 papers
- OPTN (optineurin): score 0.50; CTD; 2 papers
- DCSTAMP (dendrocyte expressed seven transmembrane protein): score 0.45; CTD; 1 papers
- PML (PML nuclear body scaffold): score 0.40; CTD; 1 papers
- NUP205 (nucleoporin 205): score 0.40; CTD; 1 papers
- CSF1 (colony stimulating factor 1): score 0.34; CTD; 1 papers
- ZNF687 (zinc finger protein 687): score 0.33; CTD; 0 papers
- RIN3 (Ras and Rab interactor 3): score 0.33; CTD; 1 papers

Disease: Osteitis Deformans
UMLS: C0029401
